FAM20C (FAM20C golgi associated secretory pathway kinase)
Homo sapiens, KEA3, The Kinase Library library

Content: substrates predicted from peptide-array kinase motifs

Predicted substrates (692):
PCLO TOR1AIP1 ZNF536 TCF3 HNRNPC ANKHD1 MYBL2 PGAM5 TMEM51 EAPP SUPT6H NDE1 PELO SAE1 DDX51 UTP18 SERINC3 SLC8B1 N4BP2 EIF3C RIN2 UCN3 AFAP1 CDC37 ARID4B
NOL8 SORT1 PLEKHF1 SUSD5 USP7 LIMA1 CALM1 CERS6 PACSIN3 CADPS2 PRKAR1A SPAG9 EHBP1L1 RIOK3 EPB41 TFPI ESF1 MATR3 PRCC CREB1 PPP1R15B ZCCHC2 FBLN2 RAD9A PHTF1
PAXBP1 MZF1 GPALPP1 ZNF697 PBDC1 HSPA4 KIF13B ATRX SYTL2 ATAD5 SEPTIN1 PAGR1 P3H3 ZNF711 SLK ZRANB2 PDS5B PRH2 CD320 FAM169A IGF2R RSF1 CFAP410 TMX4 ANP32A
RBM17 TG NCAPD2 OBSCN MORF4L2 MYNN STK33 BRD2 PLCD1 LAT2 DVL3 DDX54 UBN1 KDM5A CYFIP1 KAT6A CRBN DYNC1I1 MICAL1 IFIH1 SF3A1 ISY1 KIR3DL1 PUM1 SLTM
TWIST1 LRIG3 OGA TCEAL5 SSH3 NIPBL PUS7 HRC KHDC4 EME1 KDM4C CALM2 ERICH1 TNRC18 STARD13 CANX CSTF3 TMX1 NUCLEOLIN PBRM1 BRCA1 KRI1 GTF2F1 RPL13 NEFM
CCDC85C HP1BP3 MYO18A MAGED4B PACS1 FSD2 PRDM15 SNX24 ZNHIT3 DNAJC8 RAD51 PPIP5K2 AHCTF1 ATF2 MIA3 ZNF777 CLUH STRIP1 JRK UBAP2L VTI1A ANTXR1 SESN2 TBC1D30 SLC18A1
AP3B2 NACA TFIP11 NPM3 EIF5B MCM6 BBX COL6A3 CCDC97 PSIP1 CCNF ATG2B UBR4 VARS1 BICD1 ZNF652 RIMBP2 EIF4G3 DHX16 ATF7IP CTNND1 PJA1 TCEAL6 SPARCL1 FRMD3
MAGEA4 SEPTIN4 NEK1 MYH11 FAM120A BECN1 ARMCX3 DEK RBBP6 SETD1B WASHC2A CEP170B SUGP1 CERS5 SRFBP1 CNOT12 NCAPG ARK2N DLGAP4 DCLRE1C SLC4A1AP PLCH1 TRPV2 COPE TTBK1
SMARCA4 BNIP3L GTF2A1 XRCC1 DCAF5 TJP3 RBMX2 ST13 FRA10AC1 HERPUD2 NOLC1 HDAC4 PHIP SMARCAD1 CRACDL G3BP1 ILF2 THAP12 ARHGAP29 LAS1L CHD7 TTC1 BAZ2A SH2B2 OLR1
TBC1D31 ZC3H18 ZNF592 POLR1A GNL1 KDM1A DMWD MYBBP1A PLEKHG6 FUNDC1 ZBTB20 BOD1L1 CAMSAP2 ATR MYO10 NASP NAA15 ZMYM4 MFAP1 BCLAF1 PARD6G CLSPN DVL2 EIF3D PRB1
BOP1 SCNM1 ATOSB TGS1 HNRNPLL QSOX2 ACIN1 MRE11 KDM2A SSRP1 GPATCH1 BORCS6 SNUPN LOC102724159 DTNB PAK3 SPEN HUWE1 ANKRD26 PAGE1 U2SURP NCOR2 UTP3 PIEZO1 EFTUD2
NUCKS1 NUP188 ERCC5 PPP1R11 CASZ1 ZNF646 CST3 LEO1 MTCL1 MPHOSPH6 SNRNP200 TSC1 INSR IFI6 PDZRN3 AKAP12 NOM1 SMARCC2 TRIM16 SPP1 EPC2 USP42 HLTF FAM161A SRRT
LCA5 BRWD3 HSP90AB1 KIF13A CCDC40 UBN2 ATP10A RRP1B STK3 RBBP7 CAMTA2 PRDM4 USP16 PPP4R3A ARHGEF2 SCRIB RETREG3 MICALL2 HDAC1 DIDO1 RLF ARHGEF26 POMC LRATD2 UBA1
MYCBP2 CSRNP1 MTRES1 EIF4G2 IK TMEM132D FNDC1 GSE1 CHD9 PAM DMTN RBM19 SART1 CACHD1 NRDC KIF7 RANBP2 ARHGAP35 POLR2B SIKE1 DAAM1 EMD CHD3 ITPRID2 WDR55
RPAP3 SMC1A ACBD5 RELCH TINF2 CLMN NFKBIL1 SMARCA2 TCEAL3 TEK HIRIP3 BASP1 CEP97 TRMT13 WDHD1 RNF113A DHX57 GEMIN8 SYNPO KIAA0930 CCDC191 HNRNPH2 CEBPZ GRWD1 PABPN1
CEP164 ZEB1 NKAPD1 MDM2 PPFIA1 ABCF1 SPIRE1 PNISR BSN FNBP4 IFNAR1 NOL12 RCOR2 DNAJC1 PHF8 GOLPH3 AOC1 FAM91A1 RET ANKLE2 PLEKHH2 ARID4A HPS5 TNC MCM3
ILF3 FN1 ZC3HAV1 RETREG2 CLIC1 PSMD1 DLC1 DCAF8 ICE2 BCORL1 EIF1AD NOTCH1 PRH1 POLR2A LRCH1 ARPP19 PEX19 MATK HIVEP1 RBM8A NIN EEIG2 SSH2 WASHC2C OXR1
RILP CALM3 RSPH1 NOC2L CARTPT TCOF1 STRAP CWC27 EEF1B2 VASH2 HMGA2 NACA2 MUC5AC DNAJC21 SRF ABCC3 EFCC1 MYC CARMIL1 CHRDL2 RPAP2 CA9 SYNE2 IPO8 LMTK2
PRP4K STX4 CRYBG1 ERCC6 ZHX3 MYH14 EDC4 KLC4 CHGB JCAD KCNA2 DYNC1LI2 GTF3C4 GINS4 MPHOSPH8 UIMC1 MYF5 NES PWP2 ZBTB7A SLC9A5 ATXN3 NOB1 MYH9 ABCC2
PCNP ESPL1 ARHGEF18 BRD3 RPLP0 PHF14 MTFR2 KMT2C PWP1 CAVIN2 FSTL3 WASF2 BRD7 RBM33 KLHDC4 ZNF205 SGTA F5 SUDS3 EXOSC9 RRP8 STXBP4 HCN2 LARP6 NOP58
STT3B GRIP1 CLIC4 POP5 DHX37 IFNAR2 SEPTIN2 SP100 MAP1B GTF3C1 FYB1 POLR1E DDX46 SYF2 EP400 LYSMD1 LEMD3 STK4 NELFE SCG2 PATJ FRMPD4 BNIP3 PPP6R3 ARHGAP44
HDLBP MCM2 UCKL1 SLC39A7 VRK3 SMC4 MAST2 EPB41L2 IL1A SRPK1 STARD3NL SAMD14 GCSAM OVOL2 RAB28 NSUN2 EIF2B5 E2F7 PJA2 STAU1 SLC26A9 VPS13A ARID3A CHD1 EIF3CL
MTREX PHC1 MLPH BRWD1 LEMD2 STX16 SASH3 STRN4 ZNF574 VAMP4 NUP98 PPP1R2B HAUS6 ZZZ3 WDR75 PDE3B MMP15 HDGFL3 PRKAR2A HS1BP3 RANBP3 EPS15 PRPF3 SEC63 DCAF11
MAGEA1 USP4 HYOU1 HDGF MTFR1L TJP2 TRIM33 RBM10 OLFML2A ZMPSTE24 PTGES3 TMEM45A BIVM-ERCC5 PSD3 RTL1 PSEN1 RBM25 SLC12A2 IWS1 NKAP MARCHF7 TMEM40 CD2BP2 ZNF35 CTDP1
RICTOR NUP50 PML ISCA1 TOP2B WWC1 CEP350 RNF168 USP19 CDC25B PRRC2A TRIP12 BIK MSH6 PHKA1 PCMTD1 NFATC4 MAGED4 SENP3 CERS4 ZNF184 ATL1 KMT2A BIRC6 FANCM
WDR43 ANK2 CSE1L USP14 POLD3 TXNL1 DNAJC17 ATP6V0A2 MIER1 SMC3 LMO7 TAOK3 PLEC BRD4 STRN3 ARHGAP32 BICD2 PPP1R1B LSG1 SRCAP COL17A1 MDC1 KIF3A PHRF1 ECM2
GCFC2 FYCO1 SEPTIN5 PRDM2 ARHGEF11 PRKD2 PRPF38A HSP90AA1 TP53BP1 HTATSF1 PPP1R2 STARD3 PPP4R3B SH3BP2 UNC93B1 BRMS1 HDAC6 LTV1 TRIM44 MPHOSPH10 IRS4 AHSG DDX24 MARCKSL1 BID
ABT1 RALGAPA1 ATXN2 ZFYVE16 CRAMP1 JMJD1C ZC3H13 CLGN PKD2 TAX1BP1 PSEN2 ZEB2 EIF3B FURIN CCDC25 CAMSAP3 POLR3GL
